Set: Bed nuclei of the stria terminalis, posterior division
Species: Mus musculus (genes given as human orthologs)
Database: Harmonizome dataset Allen Brain Atlas Adult Mouse Brain Tissue Gene Expression Profiles
Set type: tissue
Association: gene-tissue associations by differential expression of gene across tissues
Measurement: gene expression by in situ hybridization

High expression (440):
HNRNPH3 LOC101929327 SYT6 UPK3BL1 SH3GL3 TMEM215 ZC3H12D ZNF667 APOBEC4 IL36R CRLS1 PNOC DOCK2 SNX31 PPAN POLR3B ESR2 PEX7 TEX56P SPATA19 GRIK1 VAMP2 SEC61A2 RBM12 USF3
RNPEP NPL MIEF2 GPX6 SCN5A IKZF2 TAC3 PIERCE2 CA13 DSG4 UGT2B17 ZNF655 CD209 ZMYM6 TRO MSLN EBNA1BP2 TRIM55 LOC728637 EXOSC6 RBBP9 MRPL41 FMO5 TMEM86A GREB1
OR4K5 TXNDC2 ECEL1 GALNT5 AUNIP MEFV DSCAM FAM221B XPR1 RCN1 CRHR2 SYCE1 CRIM1 HDGFL3 DICER1 GPR22 FREY1 ANKRD27 ESR1 IL36A SGCG MYO1A TNFSF13 SELENBP1 MB
CCNA2 SACK1B EBF2 PCDH18 GNAI2 MOXD1 ANKRD1 CEACAM20 NIPAL2 RAD9B CCNB3 RPS6KA2 NUP205 ZHX3 MSL3 UCN3 DOCK6 TRPM5 ADGRG1 TFAP2E RNF133 EEF1B2 RBM27 MFSD2A PCDH8
OSCP1 SLC12A1 PDGFRA ITGB3 ANKRD45 NADSYN1 SLC43A3 OR51A7 GABRG1 SRSF1 LENG9 NT5C1B ARVCF TAF1A ERBB4 DOCK10 FYB2 ZMYM5 PGRMC1 SLC30A5 HSBP1 PHC3 PTCHD3 AR ITGAM
RXFP3 BUB1B MAGOHB PLA2G4F DBR1 GDPD2 SESN2 SLC40A1 SCML4 CTPS1 PDZRN4 FGFRL1 AP4M1 CASD1 GABRB1 PAX1 BHLHE23 RGS20 ERGIC2 CFDP1 LHFPL4 FGF17 PDILT EED TMEM179
ABCD1 COP1 ADH5 FCAMR SPG21 RGS17 LOXL2 ADCY6 GPC3 POLL MMP12 LRP2 PHKA1 NASP FAM110A KLHL21 NPB TMEM256 MAP3K1 CES3 CHUK IL18RAP ALG10 CTC1 TMED1
SOFU1 CHKA RERG GPR101 JMY SLC32A1 XRRA1 SYTL4 PROM1 GAD2 MRGPRD OTOF RGS2 PLCD3 TNFRSF13C SLC45A2 NR2E1 FGF2 ESYT3 RPS23 HAP1 RPS3 SOX4 LRRC20 SEMA4D
INTS14 ATXN7L3B ALK TMEFF2 ALDH1B1 EDN1 CHRNA10 REV3L CEP170 ALOX15 RRM2 FSTL5 COQ8B CPT1B PPP1R3A A1BG METTL1 IFT74 TTC21A TAF15 SH3PXD2A ATXN10 TCF3 EEIG1 TLR9
NPHP1 CAPS2 PCDH17 TDRD6 TIFA FAM120C PRLR BRME1 RNASET2 MARCHF7 KMT2B FPGS CPSF4 CENPH ANKUB1 GALNT16 DRAXIN TRPC4 NT5C CA9 ZNF250 TIAL1 XPO1 PLEKHA3 CYP17A1
CFAP126 NENF GGA2 PRRC2C CDH4 SEC31B OIT3 S1PR3 MED16 PUS7 IQCE CATSPER3 SLC15A4 GPR17 SHC2 GART PLAGL1 ZNF287 MORN1 SETD1A OR5A1 IFI44L PDS5B IGSF5 RYBP
MED28 TEX22 PIANP CD300LG CLK1 MARVELD2 RIC8B PHF5A GUCY2D LGSN GOT1L1 TLR8 DDX52 AWAT2 IBA57 DNAH1 DYNLT2B ARMC2 AAMP ASCL1 ZBTB33 MINDY4 CADM1 CRH FBXL8
CERS5 CD53 ZNF773 CMIP KLHDC8B PIGS AQP8 CLCF1 SPATA22 UNC5D NIPAL3 NKAPD1 AVP PGR CRB1 PHF13 GLYR1 NRP1 BPI RRS1 KAT14 GLG1 PDYN ISYNA1 MSRB3
FAM53A PLXNC1 SLC8B1 GLI3 GGA1 CAPN7 TMED5 CADPS2 CIRBP NKG7 TRIAP1 SIM2 ADAMTS18 ERICH6 TSKU RSPO1 SYT10 KRT6B STKLD1 DCP1B U2SURP CNGA1 EZR C16orf54 TP53BP1
MOB1A STX11 BAHCC1 NGB GPX1 TIMP2 PCCA TSGA13 CATSPERG N4BP2 NSG2 TRRAP HOXA10 MRPL36 FBXL18 COLEC11 NAGS FBXO10 NPFF SLC30A1 PPM1M MAGEL2 CEP152 DLX6 MEST
GALR1 CPNE3 MUSK PTBP1 CCND2 KDM6B AQP2 GRK5 P2RY2 DCLRE1A TMPRSS7 KCNK18 SESN3 THBS1 SLC35F4 SPINDOC OXT GLT6D1 WDR6 RAB23 WDCP SBF2 ZSWIM5 CASP6 STK26
ZNF25 AGER HNRNPH1 METTL2A USP11 TMEM258 GPR19 LY6H SNAI3 SNAPC2 MESD PRMT1 HMGXB3 PCDH11X RBBP6 CSPG4 GAD1 CCL25 WDR11 NUSAP1 WHRN MS4A2 CSGALNACT1 RPAP1 CACNA1D
VN1R4 CENPM THBS3 PHLPP2 FUBP1 WNT16 LIN52 CNTNAP2 CST5 ADGRL3 KAZN TAB3 SGSM1 TMEM200A CDK5RAP1

Low expression (373):
CD177, KCNU1, UTP14A, KRT73, BLZF1, SLC25A46, TMEM221, NOD2, ABHD16B, SLC22A16, USP51, SWSAP1, COQ6, PLA2G4B, CLEC12B, NUP54, ALG1, PACSIN3, RHOH, KIAA0825, LRRC14B, RAB32, HERPUD2, ADAM18, PINX1,
LRRIQ3, TTBK1, CYP39A1, ARHGEF37, LRIT1, CLYBL, TMEM87A, STK3, BMP5, LRMDA, CPN2, MROH6, C17orf67, KLHL42, PGGT1B, OR13D1, PLA2G2D, YTHDF1, H2BC7, HOXC4, ZNF175, FAM162B, PIGG, LPAR3, OR1J1,
WASHC5, SLC10A6, TADA1, NAA20, ZFP69, PCDHB16, G6PC2, FBXO40, TRMT9B, MREG, NLRP2, NINL, ADAM2, C2orf76, TRDN, SUCNR1, SOCS4, ZNF382, RAB2B, FAM234A, POU4F3, POLH, FOXO4, MRPL11, C18orf54,
ARRDC2, APLNR, CAD, RIGI, MZB1, C12orf42, ASB12, SCFD2, TMEM139, THAP1, LYSET, LOC102723903, TRAF3IP3, SLC30A3, PAN2, ARMCX3, GNPTAB, EHMT2, MAD2L1BP, GPR119, SLC35F6, METTL15, HOXD12, EML4, LAS1L,
B3GALNT2, SLC25A5, ENDOV, RTN4RL2, DDX59, ZNF471, MINDY3, CLN8, GAB3, MLXIPL, SPATA20, MCM9, PRSS38, SCNN1B, CLDN10, TEX28, TAS1R2, SDHAF3, TSC22D2, DGKZ, KANK4, CD164L2, ACOT9, SLC38A9, GLE1,
AMBN, POLRMT, MANBA, HEBP2, TSEN54, GALE, ABHD6, SCGB3A1, VNN1, MED22, TMEM225, GPHB5, DCAF4, RUSC2, ZBTB42, TIPRL, OSR1, RPA2, RIPOR3, ANKRD12, BCDIN3D, AKT1S1, SPRED2, C5AR1, SLCO4A1,
COX11, ZNF691, TARM1, BEST2, NLRP10, TBC1D2B, BBOF1, AZIN2, CPEB1, MAB21L3, CMTM3, CHRNA5, FOXI1, LMAN2, PTGIS, MELTF, MRPL32, SLU7, GJA8, OSGEPL1, SMPDL3B, ZNF438, KDM2B, EIF2B4, ITGB3BP,
NTNG2, EMC9, DUOXA2, NFATC4, PPM1B, SPATA2, CEP57, MEP1A, MIDEAS, UGT2B10, MOCOS, HSPB6, PCDHA2, MYH3, TRIM29, PPM1K, KPNA1, DHPS, ST3GAL3, FMR1, SLC43A1, LRRC8B, FBXL15, COQ9, CSTF1,
MUCL3, PTPN20, DNASE1, SIX6, SNUPN, ABRAXAS1, OTUB2, KIF13B, IL11RA, CNTF, TMEM184C, ARSA, DDX20, ZG16, PGM3, PPM1L, NKPD1, PSMB3, MCC, PDZK1, ZSCAN30, ZNF367, TNK1, AMDHD1, ST8SIA5,
ZYX, AGTPBP1, SMYD4, TEDC2, PCK1, TMEM9B, AZIN1, PGF, ZFAND4, CXXC5, RTP2, CYP27B1, FRRS1, LIF, SPTA1, GPCPD1, KLC2, NKAP, GLRX, B3GALT4, SMC2, LRIG2, OR52L1, SCN1B, THOC1,
PEDS1, TMEM52B, EGFL6, INIP, IDI1, RNASEH2B, DPT, NFKBIE, UEVLD, GFRAL, COX10, NFIB, FAM78A, OTUD4, FGF5, RARA, LRRC57, CLRN1, GNAZ, TANC1, ABCA6, CCN5, CNOT4, OOSP2, SSU72,
VMP1, DAB2IP, PELI3, TICAM2, AOC2, ZFAND2B, TMPRSS6, RHOF, CRISP1, DCAF5, DDX19A, STAT1, MYOM2, AHNAK2, SIGLEC9, ANXA1, SEC23A, LNX2, GPR18, DEPDC1, TUBD1, ZCCHC4, STAP2, IP6K3, KLB,
KRT25, ERCC6L2, RIBC1, NAA60, SZT2, MEOX1, FZD9, SLC20A1, FIGNL1, GAS1, ENO1, DOCK3, BRCC3, VPS18, PIP5K1C, ZNF174, KLHL27, EFR3A, SAA1, PDE6C, PLEKHF1, TEX55, ANGPT2, SNAP23, DDX56,
CLEC4F, HSCB, SHOX2, ZNF585A, URB1, DRG2, ELOC, MTF1, MEX3A, TMEM135, OTC, STARD13, DND1, HAS1, FUNDC1, SNX5, TTC23L, NLRP4, C1GALT1, ANAPC13, RPGRIP1, SELENOT, ABCD4, PDHX, TRIM7,
DMRTC2, RHOJ, YEATS4, COG6, KANK2, BRSK2, TNFSF13B, HIF1AN, BRICD5, JAG1, SLC35C1, TMCO4, PPP4R3B, LTB, PHPT1, ZNF627, GNMT, MAFG, TRAM2, SNX12, GTPBP3, SPATA4, KGD4
